Organism: Homo sapiens
Source: Enrichr library lncHUB lncRNA Co-Expression
Set type: genes whose expression correlates most with the named gene across public RNA-seq samples
Resource: https://amp.pharm.mssm.edu/lnchub/

Genes (100):
- TG (thyroglobulin)
- ZBED2 (zinc finger BED-type containing 2)
- CLN5 (CLN5 lysosomal BMP synthase)
- RSPH6A (radial spoke head 6 homolog A)
- DOK5 (docking protein 5)
- TPO (thyroid peroxidase)
- FOXE1 (forkhead box E1)
- LRRC2 (leucine rich repeat containing 2)
- FZD3 (frizzled class receptor 3)
- CCDC30 (coiled-coil domain containing 30)
- ZDHHC15 (zDHHC palmitoyltransferase 15)
- ZNF135 (zinc finger protein 135)
- PPP2CB (protein phosphatase 2 catalytic subunit beta)
- LCA5 (lebercilin LCA5)
- LIPG (lipase G, endothelial type)
- BRD3OS (BRD3 opposite strand)
- WDR19 (WD repeat domain 19)
- TMT1A (thiol methyltransferase 1A)
- PDE8B (phosphodiesterase 8B)
- OR4F6 (olfactory receptor family 4 subfamily F member 6)
- PBXIP1 (PBX homeobox interacting protein 1)
- MTCH1 (mitochondrial carrier 1)
- IYD (iodotyrosine deiodinase)
- ST6GAL2 (ST6 beta-galactoside alpha-2,6-sialyltransferase 2)
- FGFRL1 (fibroblast growth factor receptor like 1)
- LPCAT2 (lysophosphatidylcholine acyltransferase 2)
- TMEM50B (transmembrane protein 50B)
- STX12 (syntaxin 12)
- KLHL14 (kelch like family member 14)
- CPQ (carboxypeptidase Q)
- AFAP1L2 (actin filament associated protein 1 like 2)
- DNAAF19 (dynein axonemal assembly factor 19)
- ZNF132 (zinc finger protein 132)
- SMARCD3 (SWI/SNF related BAF chromatin remodeling complex subunit D3)
- NDFIP1 (Nedd4 family interacting protein 1)
- ID4 (inhibitor of DNA binding 4)
- FAM167A (family with sequence similarity 167 member A)
- CHST10 (carbohydrate sulfotransferase 10)
- ZNF425 (zinc finger protein 425)
- RCBTB2 (RCC1 and BTB domain containing protein 2)
- GRAMD2B (GRAM domain containing 2B)
- LTBP3 (latent transforming growth factor beta binding protein 3)
- RAPGEF3 (Rap guanine nucleotide exchange factor 3)
- TCTN1 (tectonic family member 1)
- TMEM231 (transmembrane protein 231)
- BHLHE41 (basic helix-loop-helix family member e41)
- CPVL (carboxypeptidase vitellogenic like)
- FAM187A (family with sequence similarity 187 member A)
- ZNF214 (zinc finger protein 214)
- SLC48A1 (solute carrier family 48 member 1)
- LZTFL1 (leucine zipper transcription factor like 1)
- SNTA1 (syntrophin alpha 1)
- BBS12 (Bardet-Biedl syndrome 12)
- TIGD4 (tigger transposable element derived 4)
- C16orf46 (chromosome 16 open reading frame 46)
- STK33 (serine/threonine kinase 33)
- SLC26A4 (solute carrier family 26 member 4)
- ANKRD6 (ankyrin repeat domain 6)
- PLPP3 (phospholipid phosphatase 3)
- SLC41A1 (solute carrier family 41 member 1)
- KCNJ16 (potassium inwardly rectifying channel subfamily J member 16)
- LYPD1 (LY6/PLAUR domain containing 1)
- HIRA (histone cell cycle regulator)
- VSTM4 (V-set and transmembrane domain containing 4)
- ECRG4 (ECRG4 augurin precursor)
- KLHDC8A (kelch domain containing 8A)
- HHEX (hematopoietically expressed homeobox)
- BBS1 (Bardet-Biedl syndrome 1)
- SLC39A10 (solute carrier family 39 member 10)
- SNX5 (sorting nexin 5)
- TSHR (thyroid stimulating hormone receptor)
- NEK11 (NIMA related kinase 11)
- FRMD3 (FERM domain containing 3)
- GLIS3 (GLIS family zinc finger 3)
- CDH2 (cadherin 2)
- C22orf39 (chromosome 22 open reading frame 39)
- PPP1R21 (protein phosphatase 1 regulatory subunit 21)
- DRC11 (dynein regulatory complex subunit 11)
- PAX8 (paired box 8)
- GAL3ST3 (galactose-3-O-sulfotransferase 3)
- FBXO21 (F-box protein 21)
- ZMYND12 (zinc finger MYND-type containing 12)
- UNC119B (unc-119 lipid binding chaperone B)
- EFHC2 (EF-hand domain containing 2)
- ST6GALNAC3 (ST6 N-acetylgalactosaminide alpha-2,6-sialyltransferase 3)
- RNF180 (ring finger protein 180)
- IFT22 (intraflagellar transport 22)
- CRB2 (crumbs cell polarity complex component 2)
- ARMCX2 (armadillo repeat containing X-linked 2)
- CYRIA (CYFIP related Rac1 interactor A)
- ZSCAN18 (zinc finger and SCAN domain containing 18)
- PPIL6 (peptidylprolyl isomerase like 6)
- SALL1 (spalt like transcription factor 1)
- FAM181A (family with sequence similarity 181 member A)
- CLU (clusterin)
- BBS9 (Bardet-Biedl syndrome 9)
- FNDC7 (fibronectin type III domain containing 7)
- MDH1B (malate dehydrogenase 1B)
- RFX4 (regulatory factor X4)
- ENTREP1 (endosomal transmembrane epsin interactor 1)

Gene set: LINC02409
